Organism: Homo sapiens
Source: miEAA, miRTarBase mature

microRNAs (14):
hsa-miR-6499-3p, hsa-miR-6799-5p, hsa-miR-4487, hsa-miR-3160-3p, hsa-miR-6516-5p, hsa-miR-6134, hsa-miR-1247-3p, hsa-miR-495-5p, hsa-miR-8077, hsa-miR-558, hsa-miR-455-3p, hsa-miR-3689d, hsa-miR-3190-3p, hsa-miR-6851-5p

microRNA set: PRR27
